Organism: Mus musculus
Source: Gene Ontology annotations
Aspect: biological process
Evidence codes: IBA biological aspect of ancestor; IDA direct assay; IEA electronic annotation; IMP mutant phenotype; ISO sequence orthology

Genes annotated directly (11):
- Cracd (capping protein inhibiting regulator of actin): involved in, IMP PMID:30361697; IBA
- Htr4 (5 hydroxytryptamine (serotonin) receptor 4): involved in, IDA PMID:33299969
- Muc2 (mucin 2): involved in, IDA PMID:33093110; IDA PMID:35337837; ISO
- Muc4 (mucin 4): involved in, IBA; ISO
- Rbp4 (retinol binding protein 4, plasma): involved in, IEA; ISO
- Strap (serine/threonine kinase receptor associated protein): involved in, IEA; ISO
- Tff1 (trefoil factor 1): involved in, IBA
- Tff2 (trefoil factor 2 (spasmolytic protein 1)): involved in, IBA
- Tff3 (trefoil factor 3, intestinal): involved in, IBA
- Tlr9 (toll-like receptor 9): involved in, IMP PMID:17128265
- Vsig1 (V-set and immunoglobulin domain containing 1): acts upstream of or within, IMP PMID:21991385 | involved in, IEA; IBA

Genes annotated directly: involved in, ISO (4):
- Muc13 (mucin 13, epithelial transmembrane)
- Pbld1 (phenazine biosynthesis-like protein domain containing 1)
- Pbld2 (phenazine biosynthesis-like protein domain containing 2)
- Nod2 (nucleotide-binding oligomerization domain containing 2)

Further genes annotated to more specific terms (9):
Arnt, Inava, Zfp830, Hspb1, Il10ra, Tlr4, Sox9, Il17a, Ahr

GO term: maintenance of gastrointestinal epithelium
Protection of epithelial surfaces of the gastrointestinal tract from proteolytic and caustic digestive agents.
Identifier: GO:0030277
Parent terms: is a epithelial structure maintenance; is a digestive system process
Child terms with annotated genes: intestinal epithelial structure maintenance (9)
